Organism: Homo sapiens
Source: Harmonizome dataset DisGeNET Gene-Disease Associations
Set type: disease
Association: gene-disease associations curated from genetic association studies
Measurement: genetic association by data aggregation from genome-wide association and other genetic association studies

Genes (34):
- ACE (angiotensin I converting enzyme)
- AGER (advanced glycosylation end-product specific receptor)
- AGT (angiotensinogen)
- ALB (albumin)
- APOE (apolipoprotein E)
- CCR5 (C-C motif chemokine receptor 5)
- CFB (complement factor B)
- CRP (C-reactive protein)
- CYBA (cytochrome b-245 alpha chain)
- DHX40 (DEAH-box helicase 40)
- F2 (coagulation factor II, thrombin)
- FAS (Fas cell surface death receptor)
- HMGB1 (high mobility group box 1)
- HP (haptoglobin)
- HSPA4 (heat shock protein family A (Hsp70) member 4)
- ICAM1 (intercellular adhesion molecule 1)
- IL6 (interleukin 6)
- MIF (macrophage migration inhibitory factor)
- MMP3 (matrix metallopeptidase 3)
- MMRN1 (multimerin 1)
- MTHFR (methylenetetrahydrofolate reductase)
- OR10A4 (olfactory receptor family 10 subfamily A member 4)
- PADI4 (peptidyl arginine deiminase 4)
- PCLAF (PCNA clamp associated factor)
- PCYT1A (phosphate cytidylyltransferase 1A, choline)
- PDC (phosducin)
- PLA2G7 (phospholipase A2 group VII)
- PLG (plasminogen)
- POSTN (periostin)
- SERPINE1 (serpin family E member 1)
- TNFRSF11B (TNF receptor superfamily member 11b)
- TTR (transthyretin)
- VEGFA (vascular endothelial growth factor A)
- VWF (von Willebrand factor)

Gene set: Peripheral Arterial Occlusive Disease
Link: https://www.disgenet.org/browser/0/1/0/C1306889
